# Gastrointestinal inflammation

Organism: Homo sapiens
Source: Enrichr library DisGeNET
Set type: genes associated with a disease
Resource: https://www.disgenet.org

Genes (21):
TFF3, CXCL9, HMOX1, PITX2, TRPV4, CDX2, SMAD7, KLRC4-KLRK1, NOD2, TRPV3, VEGFA, CARD8, CCL2, NR1I2, NLRP1, GUSB, PLG, IRF1, KLRK1, VDR, S100B
